GO term: dihydrolipoyllysine-residue succinyltransferase activity
Species: Nakaseomyces glabratus CBS 138
Database: Gene Ontology annotations
Description: Catalysis of the reaction: N(6)-[(R)-dihydrolipoyl]-L-lysyl-[2-oxoglutarate dehydrogenase complex component E2] + succinyl-CoA = N(6)-[(R)-S(8)-succinyldihydrolipoyl]-L-lysyl-[2-oxoglutarate dehydrogenase complex component E2] + CoA.
Identifier: GO:0004149
Synonyms: dihydrolipoamide S-succinyltransferase activity
Parent terms: is a S-succinyltransferase activity; is a catalytic activity, acting on a protein
Aspect: molecular function
Evidence codes: IEA electronic annotation

Genes annotated directly (1):
- KGD2 (dihydrolipoyl transsuccinylase): enables, IEA
